microRNA set: KRBA1
Species: Homo sapiens
Database: miEAA, miRTarBase mature

microRNAs (9):
hsa-miR-141-5p, hsa-miR-188-5p, hsa-miR-4422, hsa-miR-4766-5p, hsa-miR-615-3p, hsa-miR-6832-3p, hsa-miR-6866-3p, hsa-miR-758-3p, hsa-miR-8070
